Set: anemia due to reduced life span of red cells
Species: Homo sapiens
Database: Harmonizome dataset HPO Gene-Disease Associations
Description: A type of anemia related to a reduction in the average life span of red blood cells in the peripheral circulation, which is normally around 120 days. (Human Phenotype Ontology, HP_0011895)
Link: http://compbio.charite.de/hpoweb/showterm?id=HP:0011895
Set type: phenotype
Association: gene-phenotype associations by mapping disease genes to disease phenotypes
Measurement: association by data aggregation

Genes (75):
ABCG5, ABCG8, ADA, ADAMTS13, ADAR, AK1, ALAD, ALDOA, ANK1, ATP7B, BPGM, CASP10, CD19, CD3G, CD40LG, CD59, CD81, COL4A1, CPOX, CR2, DGKE, EPB41, EPB42, FAS, FASLG,
FECH, FOXP3, G6PD, GALT, GATA1, GCLC, GP1BA, GPI, GPX1, GSR, GSS, HBA1, HBA2, HBB, HK1, HMOX1, ICOS, IGHV4-34, KMT2D, LCAT, LRBA, MS4A1, NBN, NFKB2, NT5C3A,
PFKM, PGK1, PGM3, PIEZO1, PIGT, PKLR, PNP, PRKCD, RAG1, RHAG, RMRP, SLC4A1, SPTA1, SPTB, STIM1, STOM, TNFRSF13B, TNFRSF13C, TNFSF12, TPI1, TREX1, UROD, UROS, WAS, WIPF1
